# tRNA transcription by RNA polymerase III

Organism: Sus scrofa
Source: Gene Ontology annotations
Aspect: biological process
Evidence codes: IBA biological aspect of ancestor; IEA electronic annotation

The synthesis of transfer RNA (tRNA) from a DNA template by RNA polymerase III (Pol III), originating at a Pol III promoter.

Genes annotated directly (1):
- POLR3A (RNA polymerase III subunit A): involved in, IBA; IEA

Genes annotated directly: involved in, IBA (5):
LOC100156985, POLR2E, POLR2F, POLR2L, POLR3D

Identifier: GO:0042797
Synonyms: tRNA transcription from Pol III promoter; tRNA transcription from RNA polymerase III promoter
Parent terms: is a transcription by RNA polymerase III; is a tRNA transcription
